Organism: Homo sapiens
Source: GTRD 20.06 (part 3 of 4)
Method: at least one ChIP-seq meta-cluster of the factor in the promoter, -1000 to +100 bp from the transcription start site

Bound genes, continued:
FAM86C1P, FAM86C2P, FAM86DP, FAM86EP, FAM86FP, FAM86JP, FAM89A, FAM89B, FAM91A1, FAM9C, FAN1, FANCA, FANCD2, FANCD2OS, FANK1, FAR2, FAR2P3, FARP1, FARSA, FAS, FASTKD3, FASTKD4, FAT1, FAT3, FAT4,
FAXDC2, FBF1, FBL, FBLN1, FBLN2, FBLN5, FBLN7, FBRS, FBXL12, FBXL15, FBXL18, FBXL19, FBXL19-AS1, FBXL7, FBXL8, FBXL9P, FBXO10, FBXO17, FBXO2, FBXO24, FBXO28, FBXO33, FBXO34, FBXO34-AS1, FBXO38,
FBXO42, FBXO43, FBXO45, FBXO46, FBXO48, FBXO7, FBXO9, FBXW2, FBXW4, FCHO1, FCHO2, FCHSD1, FCSK, FDFT1, FDXR, FECH, FEM1AP2, FEN1, FENDRR, FER, FER1L4, FERMT1, FERMT2, FEV, FEZF1,
FEZF1-AS1, FGD3, FGD6, FGF10, FGF11, FGF12-AS2, FGF13-AS1, FGF14, FGF14-AS2, FGF14-IT1, FGF5, FGF8, FGF9, FGFR1, FGFR2, FGFR4, FGFRL1, FGR, FH, FHAD1, FHIP1B, FHL1P1, FHOD1, FIBCD1, FICD,
FIG4, FIGLA, FIGNL2-DT, FILIP1L, FIP1L1, FIRRM, FITM1, FIZ1, FKBP10, FKBP15, FKBP1C, FKBP2, FKBP4, FKBP4P6, FKBP6, FKBP8, FKRP, FLCN, FLG-AS1, FLII, FLJ30679, FLNA, FLNB, FLNC, FLRT2-AS1,
FLT3, FLT3LG, FLT4, FLYWCH1, FMNL1, FMNL1-AS1, FN3KRP, FNDC10, FNDC3B, FNDC5, FNIP1, FNTA, FNTB, FO704657.1, FOCAD, FOCAD-AS1, FOLH1, FOS, FOSB, FOXA1, FOXA3, FOXC1, FOXC2, FOXD2-AS1, FOXF2,
FOXI1, FOXI3, FOXJ2, FOXK2, FOXN3, FOXN3-AS1, FOXN4, FOXO1B, FOXP1, FOXP2, FOXP4, FOXP4-AS1, FOXRED1, FPGS, FRAS1, FREY1, FRG1-DT, FRG1BP, FRG1CP, FRG1FP, FRG1HP, FRG1JP, FRMD1, FRMD3, FRMD3-AS1,
FRMD4A, FRMD4B, FRMD6, FRMD8, FRS3, FRY, FRZB, FSAF1, FSIP2, FST, FSTL3, FTCD, FTCDNL1, FTH1P10, FTH1P22, FTH1P6, FTHL17, FTL, FTMT, FTO, FTSJ1, FTSJ3, FURIN, FUT8, FUZ,
FXN, FXNP2, FXR2, FXYD1, FXYD3, FXYD5, FXYD6, FXYD6-FXYD2, FXYD7, FYB2, FYN, FYTTD1, FZD4-DT, FZD6, FZR1, G0S2, G2E3, G3BP1, G3BP2, G6PD, GAB1, GAB2, GABARAPL3, GABBR2, GABPA,
GABRA5, GABRB2, GABRB3, GABRG3, GAD1, GADL1, GAK, GAL3ST3, GALE, GALNT1, GALNT10, GALNT12, GALNT17, GALNT4, GALNT6, GALP, GAMT, GANAB, GAPVD1, GAREM1, GAREM2, GARNL3, GARRE1, GAS2, GAS2L1P2,
GAS2L2, GAS2L3, GAS5, GAS6, GAS6-DT, GAS7, GASK1A, GATA3, GATA3-AS1, GATA4, GATA6, GATA6-AS1, GATAD2A, GATAD2B, GATC, GATD1, GATM, GBP5, GCA, GCAT, GCATP1, GCAWKR, GCFC2, GCHFR, GCLM,
GCM2, GCN1, GCNT2, GCOM1, GCSAML, GCSH, GCSIR, GDAP1, GDAP1L1, GDE1, GDF10, GDF15, GDF5, GDF6, GDF9, GDI2, GDNF, GDPD1, GDPD3, GDPD4, GDPD5, GDPGP1, GEM, GEMIN6, GEMIN7,
GEN1, GET1, GET4, GFAP, GFI1B, GFM1, GFM2, GFPT1, GFRA1, GFRA2, GFRA3, GFY, GGA1, GGA2, GGA3, GGCT, GGCTP1, GGCX, GGN, GGT1, GGT6, GGT7, GHR, GHRHR, GHSR,
GID4, GID8, GIMAP7, GINS3, GIPR, GIT1, GIT2, GJA4, GJB3, GJD2-DT, GJD4-AS1, GK2, GLB1L, GLB1L2, GLCE, GLDC, GLDN, GLE1, GLI1, GLI2, GLI3, GLIPR1L2, GLIS3, GLMP, GLOD4,
GLP2R, GLRA3, GLRB, GLRX2, GLRX5, GLS2, GLTC1, GLTP, GLUD1, GLYCTK, GLYR1, GMCL2, GMDS-DT, GMFB, GMFG, GMNC, GMPR, GMPSP1, GNA11, GNA12, GNA14, GNAI2, GNAL, GNAO1, GNAS,
GNB3, GNB4, GNB5, GNE, GNG2, GNG5, GNGT2, GNL2, GNLY, GNPAT, GNPDA1, GNPNAT1, GNS, GOLGA2, GOLGA2P9, GOLGA4, GOLGA7B, GOLM2, GON4L, GOPC, GORASP2, GOSR2, GOT1, GOT1-DT, GOT2P3,
GPAA1, GPALPP1, GPAM, GPANK1, GPAT4, GPATCH2L, GPATCH8, GPBP1, GPC2, GPER1, GPHN, GPN2, GPN3, GPR108, GPR12, GPR137B, GPR137C, GPR139, GPR142, GPR143, GPR146, GPR150, GPR156, GPR160, GPR161,
GPR162, GPR176, GPR27, GPR3, GPR39, GPR4, GPR6, GPR62, GPR75, GPR75-ASB3, GPR83, GPR85, GPR89P, GPRC5A, GPRC5B, GPRC5C, GPRIN2, GPRIN3, GPSM2, GPX3, GPX7, GRAMD1A, GRAMD1B, GRAMD1C, GRAMD2B,
GRAMD4, GRB10, GRB2, GRB7, GREB1L, GREB1L-DT, GREM1, GREM2, GRHL2, GRHL2-DT, GRHL3, GRHPR, GRIA2, GRIA4, GRID1, GRID2, GRID2IP, GRIK3, GRIK4, GRIK5, GRIN2A, GRIN2B, GRIN2C, GRIN3B, GRINA,
GRIP2, GRK1, GRK2, GRK3, GRK3-AS1, GRK6, GRM1, GRM2, GRM3, GRM4, GRM5, GRM5P1, GRN, GRP, GRPEL1, GRTP1, GRWD1, GS1-24F4.2, GSDMD, GSDME, GSE1, GSEC, GSG1L, GSG1L2, GSK3A,
GSK3B, GSK3B-DT, GSKIP, GSN, GSR, GSS, GSTA4, GSTK1, GSTM2, GSTO1, GSTO2, GSTO3P, GSTP1, GSX1, GTF2A1L, GTF2B, GTF2E2, GTF2F2, GTF2H3, GTF2H5, GTF2IRD1, GTF2IRD1P1, GTF3A, GTF3C1, GTF3C4,
GTF3C5, GTPBP1, GTPBP2, GTPBP3, GTPBP4, GTSE1-DT, GUCA2B, GUCY1A2, GUCY1B1, GUSB, GUSBP5, GVQW3, GXYLT1P5, GYG2, GZMM, H1-1, H1-4, H1-5, H1-8, H1-9P, H2AC13, H2AC25, H2AC2P, H2AZ2, H2AZ2-DT,
H2BC10, H2BC12, H2BC27P, H2BC2P, H2BC4, H2BC7, H3-3B, H3C11, H3C12, H3C6, H3C8, H3P20, H3P36, H3Y1, HACD2, HACD4, HACE1, HACL2, HADHA, HADHB, HAGHL, HAGLR, HAL, HAMP, HAND1,
HAND2-AS1, HAPLN1, HAPLN4, HAPSTR1, HARBI1, HAS1, HAS2-AS1, HAS3, HAT1, HAUS2, HAUS4, HCFC1, HCG18, HCN3, HCN4, HCRTR1, HDAC10, HDAC11, HDAC3, HDAC4, HDAC5, HDAC7, HDAC9, HDDC3, HDGF,
HDGFL1, HDGFL3, HDHD2, HDLBP, HEATR5A, HEATR5A-DT, HECTD2, HECTD4, HELLS, HELZ, HEMK2, HENMT1, HERC3, HERC4, HERC6, HERPUD2, HERPUD2-AS1, HEXA, HEXA-AS1, HEXD, HFM1, HGFAC, HHAT, HHEX, HIBADH,
HIBCH, HIF1A-AS3, HIF3A, HIKESHI, HILPDA, HILPDA-AS1, HINT2, HIP1R, HIPK1, HIPK1-AS1, HIRA, HIVEP1, HK3, HLA-B, HLA-DMA, HLA-DOA, HLA-DPA1, HLA-DPB1, HLA-F, HLCS, HLCS-AS1, HLF, HMBOX1, HMCN1, HMCN2,
HMG20B, HMGB1, HMGB2, HMGB3, HMGB3P6, HMGCL, HMGCLL1, HMGCR, HMGCS1, HMGN1P32, HMGN1P5, HMGN2, HMGN3, HMGN4, HMMR, HMOX1, HNF1A, HNF4A, HNF4G, HNRNPH1, HNRNPK, HNRNPKP3, HNRNPL, HNRNPUL1, HOATZ,
HOMER3, HOMEZ, HOOK1, HOOK2, HORMAD1, HORMAD2, HORMAD2-AS1, HOTAIR, HOTAIRM1, HOXA-AS3, HOXA1, HOXA11, HOXA11-AS, HOXA3, HOXA5, HOXA6, HOXA7, HOXA9, HOXB-AS1, HOXB-AS3, HOXB2, HOXB3, HOXB6, HOXB7, HOXB8,
HOXB9, HOXC-AS1, HOXC10, HOXC4, HOXD10, HOXD3, HPCA, HPCAL1, HPDL, HPF1, HPGD, HPN, HPN-AS1, HPRT1, HPS1, HPSE, HPSE2, HR, HRAS, HRH1, HRH2, HRK, HS1BP3, HS3ST1, HSBP1,
HSCB, HSD11B1-AS1, HSD17B12, HSD17B14, HSD17B4, HSD52, HSF1, HSF4, HSP90AA1, HSP90AB1, HSPA12A, HSPA12B, HSPA1B, HSPA2, HSPA4, HSPA5-DT, HSPA5P1, HSPA8, HSPA9, HSPB2-C11orf52, HSPB8, HSPBAP1, HSPG2, HTATIP2, HTD2,
HTR5A, HTR6, HTR7, HTR7P1, HTRA1, HTT-AS, HUS1, HYI, HYI-AS1, HYKK, HYLS1, HYOU1, IARS1, IARS2, IBA57, IBA57-DT, ICA1, ICE1, ICE2, ICMT, ICMT-DT, ID2, ID2-AS1, ID3, IDH1,
IDH1-AS1, IDH3A, IDH3G, IDS, IER2, IFI27, IFI27L1, IFNAR1, IFNLR1, IFRD1, IFRD2, IFT122, IFT140, IFT20, IFT22, IFT27, IFT38, IFT46, IFT52, IFT54, IFT74, IFT80, IFT81, IGBP1C, IGDCC3,
IGDCC4, IGF1R, IGF2, IGF2BP1, IGF2BP2, IGF2BP3, IGFBP6, IGFBPL1, IGFL4, IGHD, IGHD4-17, IGHE, IGHG1, IGHMBP2, IGLJ7, IGLL5, IGLV11-55, IGLV3-9, IGSF11, IGSF22, IGSF9, IHH, IK, IKBKB, IKBKB-DT,
IKBKG, IKZF1, IKZF2, IKZF3, IL10RA, IL10RB, IL12B, IL12RB1, IL13, IL13RA1, IL15, IL15RA, IL16, IL17B, IL17RC, IL17RD, IL1R1, IL20RA, IL21R, IL27, IL27RA, IL34, IL36R, IL4R, IL5,
IL6ST, IL6ST-DT, ILDR1, ILDR2, ILF3, ILK, ILRUN-AS1, IMMT, IMP4, IMPA1, IMPA2, IMPACT, IMPDH1, IMPDH1P10, IMPDH2, IMPG1, INAFM1, INAVA, INCENP, INF2, ING5, INKA2, INMT, INMT-MINDY4, INO80,
INO80E, INPP1, INPP4A, INPP5B, INPP5D, INPP5K, INPPL1, INSIG1, INSIG1-DT, INSL6, INSRR, INTS11, INTS12, INTS13, INTS5, INTS6P1, INTS8, INTS9, INTU, INVS, IP6K1, IPO11, IPO13, IPO4, IPO7,
IPO8, IPPK, IQCC, IQCE, IQCH, IQGAP1, IQSEC1, IQSEC3, IQSEC3P2, IQUB, IRAG1, IRAK1, IRAK3, IRF8, IRGM, IRX2, ISCU, ISG20L2, ISL1, ISL1-DT, ITFG2-AS1, ITGA2B, ITGA3, ITGA4, ITGA7,
ITGAV, ITGB1BP1, ITGB3BP, ITGB4, ITGB5, ITGB8, ITGB8-AS1, ITGBL1, ITIH5, ITPKC, ITPR1, ITPR1-DT, ITPRID1, ITPRID2, ITPRIPL1, ITSN2, IVD, IZUMO1, IZUMO2, JADE1, JADE2, JAG1, JAG2, JAK3, JAKMIP3,
JAM2, JARID2, JARID2-AS1, JHY, JMJD7, JPH1, JPH3, JPT1, JRK, JRKL, JTB, JTB-DT, JUP, KALRN, KANSL1L, KANSL2, KARS1P2, KASH5, KAT2A, KAT2B, KAT5, KAT7, KATNAL1, KATNAL2, KATNB1,
KATNBL1, KAZALD1, KBTBD11-OT1, KBTBD3, KBTBD4, KBTBD7, KBTBD8, KCMF1, KCNA4, KCNA6-AS1, KCNAB1, KCNAB2, KCNAB3, KCNB1, KCNC1, KCNC2, KCNC4, KCNE3, KCNG2, KCNH1, KCNH3, KCNH4, KCNH5, KCNH7, KCNH8,
KCNIP1, KCNIP2, KCNIP4, KCNJ10, KCNJ14, KCNJ5-AS1, KCNJ6, KCNJ8, KCNK10, KCNK12, KCNK16, KCNK6, KCNK9, KCNMA1, KCNMB3, KCNN4, KCNQ1, KCNQ2, KCNQ3, KCNS1, KCNS2, KCNT1, KCNV1, KCP, KCTD10,
KCTD13, KCTD14, KCTD15, KCTD16, KCTD17, KCTD18, KCTD2, KCTD20, KCTD21-AS1, KCTD9, KDELR1, KDM1A, KDM2B, KDM4A, KDM4B, KDM4D, KEAP1, KGD4, KHDC1, KHDC1-AS1, KHDC4, KHDRBS1, KHDRBS3, KHNYN, KHSRP,
KIAA0319, KIAA0513, KIAA0930, KIAA1217, KIAA1549, KIAA1614, KIAA1958, KICS2, KIF11, KIF13A, KIF14, KIF16B, KIF17, KIF18B, KIF19, KIF1A, KIF21B, KIF23-AS1, KIF25, KIF2A, KIF2B, KIF3A, KIF4B, KIF5A, KIF9,
KIFC1, KIFC2, KIFC3, KIN, KIRREL3, KIZ, KL, KLC1, KLC3, KLC4, KLF13, KLF17, KLF6, KLF7, KLHDC1, KLHDC10, KLHDC2, KLHDC3, KLHDC4, KLHDC8A, KLHDC8B, KLHDC9, KLHL12, KLHL18, KLHL21,
KLHL27, KLHL3, KLHL31, KLHL34, KLHL35, KLHL36, KLHL5, KLHL7, KLK1, KLK11, KLK2, KLK7, KLRD1, KMT2B, KMT2C, KMT2D, KMT2E, KMT5A, KMT5AP3, KMT5B, KMT5C, KNCN, KNOP1, KNTC1, KPNA2,
KPNA5, KPTN, KRABD1, KRCC1, KRIT1, KRT10, KRT10-AS1, KRT16P6, KRT17, KRT18P14, KRT18P16, KRT18P23, KRT18P24, KRT18P26, KRT18P42, KRT18P5, KRT18P53, KRT18P55, KRT18P56, KRT18P58, KRT18P61, KRT23, KRT33B, KRT5, KRT7,
KRT73-AS1, KRT78, KRT8, KRT80, KRT81, KRT87P, KRT8P10, KRT8P19, KRT8P36, KRT9, KRTAP10-6, KRTAP10-9, KRTAP5-1, KRTAP5-AS1, KRTCAP2, KSR1, KSR2, KTN1-AS1, KXD1, KY, KYAT1, L1CAM, L3MBTL3, L3MBTL4, LACC1,
LACTB, LACTB2-AS1, LAD1, LAG3, LAMA2, LAMA3, LAMA5, LAMB2, LAMB3, LAMC3, LAMP3, LAMP5-AS1, LAMTOR2, LAMTOR5, LAMTOR5-AS1, LANCL2, LAP3, LARGE1-AS1, LARGE2, LARP1, LARP1BP1, LARP4, LARP6, LASP1, LAT,
LATS1, LATS2, LAYN, LBHD2, LBX1, LBX1-AS1, LBX2, LCAT, LCE3A, LCE3B, LCK, LCLAT1, LCMT1, LCMT1-AS1, LCN12, LCN2, LCN6, LCN8, LCN9, LCNL1, LCP1, LCTL, LDAF1, LDAH, LDHA,
LDHAL6A, LDHAL6B, LDHB, LDHC, LDLR, LDLRAD4, LEF1, LEF1-AS1, LEFTY1, LEKR1, LEMD1, LENG8, LEPR, LETM1, LETM2, LETMD1, LETR1, LGALS1, LGALS3BP, LGALS4, LGALS8, LGALSL, LGI4, LGMN, LHCGR,
LHFPL4, LHFPL5, LHPP, LHX2, LHX2-AS1, LHX3, LHX6, LHX9, LIFR-AS1, LIG1, LIG3, LIG4, LIMA1, LIMK2, LIMS2, LIN28A, LIN28B-AS1, LIN7B, LIN9, LINC-PINT, LINC00028, LINC00163, LINC00200, LINC00237, LINC00240,
LINC00261, LINC00301, LINC00304, LINC00327, LINC00334, LINC00351, LINC00385, LINC00454, LINC00467, LINC00479, LINC00485, LINC00487, LINC00506, LINC00602, LINC00606, LINC00620, LINC00639, LINC00642, LINC00654, LINC00658, LINC00664, LINC00665, LINC00668, LINC00689, LINC00863,
LINC00879, LINC00881, LINC00885, LINC00886, LINC00904, LINC00933, LINC00940, LINC00942, LINC00954, LINC00960, LINC01016, LINC01056, LINC01097, LINC01134, LINC01140, LINC01143, LINC01145, LINC01148, LINC01159, LINC01168, LINC01194, LINC01198, LINC01201, LINC01205, LINC01229,
LINC01231, LINC01233, LINC01266, LINC01271, LINC01285, LINC01300, LINC01353, LINC01359, LINC01391, LINC01395, LINC01398, LINC01431, LINC01446, LINC01451, LINC01460, LINC01467, LINC01502, LINC01503, LINC01511, LINC01535, LINC01550, LINC01554, LINC01558, LINC01565, LINC01582,
LINC01605, LINC01606, LINC01639, LINC01647, LINC01668, LINC01679, LINC01686, LINC01692, LINC01694, LINC01738, LINC01757, LINC01770, LINC01775, LINC01779, LINC01780, LINC01783, LINC01815, LINC01816, LINC01818, LINC01824, LINC01833, LINC01840, LINC01844, LINC01902, LINC01947,
LINC01956, LINC01973, LINC01979, LINC01990, LINC01993, LINC02018, LINC02028, LINC02043, LINC02055, LINC02069, LINC02074, LINC02125, LINC02139, LINC02140, LINC02175, LINC02179, LINC02181, LINC02193, LINC02204, LINC02226, LINC02307, LINC02323, LINC02356, LINC02361, LINC02377,
LINC02381, LINC02418, LINC02482, LINC02504, LINC02506, LINC02572, LINC02583, LINC02590, LINC02593, LINC02609, LINC02610, LINC02614, LINC02623, LINC02633, LINC02674, LINC02684, LINC02693, LINC02709, LINC02724, LINC02729, LINC02730, LINC02762, LINC02774, LINC02777, LINC02818,
LINC02872, LINC02882, LINC02907, LINC02980, LINC03008, LINC03009, LINC03014, LINC03015, LINC03100, LINC03126, LINC03146, LINC03234, LINC03235, LINGO1, LINS1, LIPA, LIPE, LIPT2, LITAF, LITATS1, LKAAEAR1, LLGL1, LLGL2, LMAN1, LMAN2,
LMBR1, LMBR1L, LMBRD1, LMCD1, LMF1, LMF1-AS1, LMF2, LMLN, LMNA, LMO1, LMO2, LMO4, LMTK1, LMTK3, LNC-LBCS, LNCATV, LNP1, LNPEP, LNX2, LOC100128833, LOC100129422, LOC100130587, LOC100130612, LOC100133225, LOC100287243,
LOC100288001, LOC100288097, LOC100418888, LOC100419572, LOC100419624, LOC100419928, LOC100420423, LOC100420658, LOC100420683, LOC100421093, LOC100421165, LOC100421257, LOC100421259, LOC100421386, LOC100422300, LOC100422398, LOC100422399, LOC100422513, LOC100422526, LOC100505942, LOC100506271, LOC100507053, LOC100533852, LOC100652758, LOC100996437,
LOC100996660, LOC100996696, LOC101927605, LOC101927687, LOC101927993, LOC101928087, LOC101928188, LOC101928266, LOC101928295, LOC101928499, LOC101928532, LOC101928782, LOC101928796, LOC101929073, LOC101929270, LOC101929609, LOC101929657, LOC101930028, LOC101930276, LOC102546299, LOC102723566, LOC102724511, LOC105369147, LOC105369329, LOC105369885,
LOC105370103, LOC105370455, LOC105370532, LOC105370645, LOC105370670, LOC105370802, LOC105370921, LOC105371022, LOC105371062, LOC105371083, LOC105371574, LOC105371762, LOC105371824, LOC105371899, LOC105372068, LOC105372295, LOC105372430, LOC105373346, LOC105374235, LOC105374328, LOC105374629, LOC105374796, LOC105374971, LOC105375303, LOC105375610,
LOC105375781, LOC105376060, LOC105376944, LOC105377203, LOC105377603, LOC105377730, LOC105378933, LOC107985101, LOC107986237, LOC107986277, LOC107986400, LOC110467521, LOC112268411, LOC124900217, LOC124900277, LOC124900370, LOC124900372, LOC124900379, LOC124900457, LOC124900637, LOC124900916, LOC124901409, LOC124902280, LOC124902727, LOC124903031,
LOC124903398, LOC124903523, LOC124903567, LOC124903574, LOC124903629, LOC124903670, LOC124903931, LOC124904048, LOC124904411, LOC124904522, LOC124904535, LOC124904642, LOC124904701, LOC124904795, LOC124904863, LOC124904917, LOC124905069, LOC124905092, LOC124905951, LOC124906712, LOC124907890, LOC127814295, LOC347097, LOC375196, LOC388282,
LOC390251, LOC392787, LOC400026, LOC400347, LOC400622, LOC440180, LOC441179, LOC442427, LOC643381, LOC729654, LOC730098, LOC730668, LOH12CR2, LONP1, LONP2, LONRF1, LONRF3, LOX, LOXHD1, LOXL1, LOXL1-AS1, LPAR1, LPCAT1, LPIN1, LPIN2,
LPIN3, LRAT, LRATD2, LRCH4, LRCOL1, LRFN5, LRIF1, LRIG2, LRIG2-DT, LRIT1, LRP1, LRP10, LRP11-AS1, LRP12, LRP2, LRP3, LRP5L, LRR1, LRRC1, LRRC15, LRRC2, LRRC20, LRRC23, LRRC25, LRRC27,
LRRC28, LRRC34, LRRC37A11P, LRRC37A17P, LRRC37A5P, LRRC37A6P, LRRC37A7P, LRRC38, LRRC3B, LRRC4, LRRC40, LRRC41, LRRC45, LRRC47, LRRC49, LRRC4C, LRRC51, LRRC52-AS1, LRRC57, LRRC61, LRRC63, LRRC7, LRRC72, LRRC74B, LRRC75B,
LRRC78P, LRRC8A, LRRC8C-DT, LRRC8D, LRRD1, LRRK1, LRRK2, LRRN1, LRSAM1, LRTM2, LRWD1, LSM1, LSM2, LSM3, LSM4, LSM5, LSM7, LSM8, LSP1, LSR, LSS, LST1, LTA, LTB4R, LTBP3,
LTBP4, LTF, LUC7L, LUC7L2, LUC7L3, LURAP1, LUZP1, LUZP2, LXN, LY6D, LY6E, LY6G5C, LY6G6D, LY6S-AS1, LYAR, LYL1, LYN, LYPD2, LYPD3, LYPD4, LYPD5, LYPLA1, LYRM1, LYRM9, LYSMD2,
LZTFL1, LZTR1, MACF1, MACO1, MACROD2, MACROH2A2, MAD1L1, MADCAM1, MADD, MAEA, MAEL, MAF1, MAFG-AS1, MAFTRR, MAG, MAGI1, MAHAC, MAIP1, MAK, MAL, MAL2, MALAT1, MALRD1, MALSU1, MAML3,
MAMLD1, MAMSTR, MAN1B1, MAN1B1-DT, MAN1C1, MAN2B1, MAN2B2, MAN2C1, MANBA, MANBAL, MANEA, MANEA-DT, MANEAL, MANF, MANSC1, MAP1A, MAP1LC3A, MAP1S, MAP2, MAP2K2, MAP2K5, MAP2K5-DT, MAP3K10, MAP3K11, MAP3K12,
MAP3K15, MAP3K20-AS1, MAP3K3, MAP3K6, MAP3K7, MAP3K7CL, MAP3K9, MAP4K1, MAP4K2, MAP4K3, MAP4K3-DT, MAP6, MAP7D1, MAP7D2, MAP9, MAPDA, MAPK15, MAPK3, MAPK4, MAPK6, MAPK6-DT, MAPK8IP3, MAPKAP1, MAPKAPK3, MAPKAPK5,
MAPKAPK5-AS1, MAPKBP1, MAPRE1, MAPRE2, MAPRE3, MARCHF1, MARCHF10, MARCHF10-DT, MARCHF2, MARCHF4, MARCHF6, MARCHF6-DT, MARF1, MARK3, MARK4, MARS2, MARVELD1, MARVELD2, MAST1, MAST2, MAST3, MAST4, MAT2A, MAT2B, MATCAP1,
MATCAP2, MATN1, MATN4, MAU2, MAVS, MBD1, MBD2, MBD3, MBD3L1, MBD4, MBD6, MBNL1, MBOAT7, MBTD1, MBTPS1, MC1R, MC5R, MCC, MCCC1, MCF2, MCF2L, MCF2L2, MCHR1, MCHR2-AS1, MCIDAS,
MCL1, MCM2, MCM3AP, MCM3AP-AS1, MCM4, MCM5, MCM8, MCM8-AS1, MCM9, MCMBP, MCMDC2, MCOLN1, MCOLN2, MCRIP2, MCU, MCUB, MDFIC, MDGA1, MDGA2, MDH2, ME2, ME3, MEA1, MEAF6, MEAK7,
MECP2, MECR, MED12, MED13L, MED15, MED16, MED17, MED20, MED22, MED23, MED24, MED26, MED29, MED30, MED8, MED9, MEDAG, MEF2A, MEF2C, MEF2C-AS1, MEF2C-AS2, MEF2D, MEG3, MEGF10, MEGF8,
MEIG1, MEIKIN, MEIOSIN, MEIS1, MEIS2, MEIS3P2, MELK, MELTF, MEMO1, MERTK, MESD, MEST, Metazoa_SRP, METRNL, METTL13, METTL16, METTL22, METTL25B, METTL5, METTL6, METTL8, MFAP2, MFF, MFF-DT, MFGE8,
MFN1, MFNG, MFSD1, MFSD11, MFSD12, MGA, MGAT1, MGAT3, MGAT4A, MGAT4B, MGAT4C, MGC16275, MGME1, MGMT, MGRN1, MGST1, MHENCR, MIA2, MIA2-AS1, MIA3, MIB2, MICA, MICAL2, MICAL3, MICALL1,
MICALL2, MICOS10-DT, MICU3, MIDEAS, MIDEAS-AS1, MIEF1, MIEN1, MIER1, MIER3, MIGA1, MIGA2, MIIP, MILIP, MIMS2, MINDY4, MIOS, MIOX, MIPEP, MIPEPP3, MIR1-1, MIR1-1HG, MIR100HG, MIR1180, MIR124-1HG, MIR124-3,
MIR1244-2, MIR1244-4, MIR125A, MIR1297, MIR1302-3, MIR132, MIR1343, MIR137HG, MIR142HG, MIR1470, MIR149, MIR152, MIR153-1, MIR181C, MIR181D, MIR187, MIR196A1, MIR199B, MIR208B, MIR210, MIR210HG, MIR2113HG, MIR212, MIR2467, MIR3127,
MIR3131, MIR3142HG, MIR3143, MIR3147, MIR3147HG, MIR3150BHG, MIR3153, MIR3154, MIR3177, MIR3178, MIR3189, MIR31HG, MIR337, MIR346, MIR3659HG, MIR3665, MIR3678, MIR375, MIR378A, MIR3913-1, MIR3936HG, MIR4265, MIR4274, MIR4277, MIR429,
MIR4294, MIR4314, MIR4322, MIR4420, MIR4421, MIR4434, MIR4435-2HG, MIR4449, MIR4458HG, MIR4470, MIR4479, MIR4487, MIR4500HG, MIR4505, MIR4508, MIR4512, MIR4513, MIR4520-2, MIR4530, MIR4535, MIR4540, MIR455, MIR4635, MIR4641, MIR4662B,
MIR4665, MIR4695, MIR4717, MIR4733, MIR4733HG, MIR4734, MIR4757, MIR4795, MIR4798, MIR486-1, MIR486-2, MIR493, MIR503, MIR5088, MIR5588, MIR5684, MIR5689HG, MIR5691, MIR5696, MIR5708, MIR596, MIR6081, MIR6090, MIR615, MIR623,
MIR6500, MIR656, MIR665, MIR6730, MIR6735, MIR6745, MIR6750, MIR6752, MIR6754, MIR6760, MIR6769A, MIR6771, MIR6775, MIR6777, MIR6794, MIR6811, MIR6814, MIR6829, MIR6832, MIR6859-1, MIR6860, MIR744, MIR8083, MIR885, MIR9-3HG,
MIR933, MIR95, MIRLET7E, MIS12, MIS18BP1, MISFA, MISO1, MIX23, MKKS, MKLN1, MKLN1-AS, MKNK1, MKRN2, MKRN3, MKS1, MLC1, MLEC, MLF1, MLF1-DT, MLF2, MLH1, MLLT6, MLPH, MLX, MLXIP,
MMAB, MMP14, MMP16, MMP2, MND1, MNS1, MNX1, MOB1A, MOB1B, MOB2, MOB3A, MOB3C, MOB4, MOCS1, MOCS2, MOCS2-DT, MOGAT1, MOK, MON1A, MON1B, MON2, MORC1, MORC2, MORC2-AS1, MORF4L1,
MORN1, MORN4, MORN5, MOV10L1, MPHOSPH10P1, MPHOSPH8, MPI, MPIG6B, MPLKIP, MPO, MPP3, MPRIP, MPV17L, MPZL1, MRAP, MRC2, MRFAP1L2, MRGPRE, MRGPRF-AS1, MRM2, MRM3, MRNIP-DT, MROH1, MROH6, MROH8,
MRPL11, MRPL14, MRPL15, MRPL18, MRPL2, MRPL21, MRPL34, MRPL36, MRPL37, MRPL4, MRPL40, MRPL46, MRPL54, MRPL58, MRPL9, MRPS11, MRPS16, MRPS27, MRPS30, MRPS30-DT, MRPS35, MRPS5, MRPS6, MRPS7, MRPS9,
MRRF, MRS2, MRS2P1, MRTFA, MS4A13, MSANTD2P1, MSC-AS1, MSH3, MSH5, MSH5-SAPCD1, MSI1, MSI2, MSL2, MSL3, MSLNL, MSMP, MSRA, MST1, MST1L, MT1A, MT1E, MT1G, MT1H, MT1IP, MT1JP,
MT1M, MT2A, MT3, MTA1, MTA2, MTAP, MTCH1, MTCL1, MTDHP2, MTDHP3, MTDHP4, MTERF3, MTERF4, MTG2, MTHFD2L, MTHFSD, MTIF3, MTMR2, MTMR4, MTMR9, MTMR9LP, MTNAP1, MTND5P31, MTNR1A, MTR,
MTRR, MTSS1, MTURN, MTUS1, MTUS1-DT, MTX2, MUC12, MUC4, MUS81, MUTYH, MVB12B, MVD, MVK, MVP, MX1, MX2, MXD1, MXD4, MXI1, MXRA8, MYADM, MYADML, MYBBP1A, MYBL2, MYBPHL,
MYCBP, MYCBP2, MYCBP2-AS1, MYCBPAP, MYCN, MYCNOS, MYD88, MYG1, MYH11, MYH14, MYH7B, MYH9, MYL12A, MYLK, MYLK2, MYMK, MYNN, MYO10, MYO15A, MYO15B, MYO18A, MYO18B, MYO19, MYO1B, MYO1B-AS1,
MYO1C, MYO1E, MYO1F, MYO5A, MYO6, MYO7A, MYO9B, MYOCD, MYOM3, MYOZ3, MYRF, MYT1L, MYZAP, MZB1, MZF1, MZT2A, MZT2B, N4BP2, N4BP2L2, NAA15, NAA20, NAA30, NAA35, NAA38, NAA50P2,
NAA60, NAALAD2, NAALADL1, NAB1, NAB1P1, NAB2, NABP2, NACA, NACA2, NADK, NADSYN1, NAE1, NAIF1, NALCN, NAMPTP1, NANP, NAPA, NAPEPLD, NAPG, NARF, NAT9, NAV1, NAV2, NBEAL1, NBEAL2,
NBPF1, NBPF11, NBPF3, NCAN, NCAPD3, NCAPG2, NCAPH, NCAPH2, NCBP1, NCBP3, NCF4, NCK2, NCKAP5-AS2, NCKAP5L, NCKIPSD, NCLN, NCMAP, NCOA1, NCOA2, NCOA7, NCOR2, NDE1, NDEL1, NDFIP2, NDFIP2-AS1,
NDRG1, NDRG2, NDRG4, NDST2, NDST3, NDUFA11, NDUFA2, NDUFA3, NDUFA6, NDUFA6-DT, NDUFAB1, NDUFAB1P1, NDUFAF4, NDUFAF5, NDUFAF6, NDUFAF8, NDUFB1, NDUFB11, NDUFB9, NDUFC1, NDUFS1, NDUFS2, NDUFS3, NDUFS7, NDUFS8,
NDUFV2, NEAT1, NEBL, NECAB1, NECAB2, NECAB3, NECTIN1, NECTIN2, NEDD1, NEFM, NEGR1, NEIL1, NEIL2, NEK10, NEK11, NEK2, NEK2-DT, NEK4, NEK4P2, NEK5, NEK6, NEK7, NEK8, NEK9, NELFA,
NELFCD, NELFE, NELL2, NENFP3, NEO1, NEPRO-AS1, NET1, NEU2, NEU4, NEUID, NEURL2, NEURL4, NEUROD1, NEUROD2, NEUROG3, NF1, NF2, NFASC, NFATC1, NFE2, NFE2L1, NFE2L1-DT, NFE2L2, NFE2L3, NFIB,
NFIC, NFIX, NFKB1, NFKB2, NFKBIA, NFKBIB, NFKBID, NFKBIZ, NFRKB, NFS1, NFU1, NFYB, NGEF, NGF, NGRN, NHERF1, NHERF2, NHLRC3, NHP2, NHSL1, NHSL3, NIBAN3, NID1, NIFK-AS1, NIFKP2,
NIN, NINJ1, NINJ2-AS1, NINL, NIPA2, NIPAL1, NIPAL2, NIPAL4, NIPBL, NIPSNAP1, NISCH, NIT2, NKAIN2, NKAIN3, NKAIN4, NKAPL, NKD2, NKTR, NKX2-6, NKX2-8, NKX3-1, NKX6-3, NLE1, NLGN1, NLGN4X,
NLK, NLRP14, NMD3, NME5, NME6, NME9, NMNAT2, NMNAT3, NMRAL1, NMRK1, NMRK2, NNAT, NNT, NOB1, NOD1, NOD2, NOG, NOL10, NOL11, NOL4, NOL4L-DT, NOM1, NOP2, NOP35P1, NOP53,
NOS1AP, NOS3, NOTCH3, NOTCH4, NOVA2, NOX4, NPAP1P4, NPAS2, NPAS4, NPBWR2, NPC1, NPFFR1, NPHP1, NPHP3, NPHP3-AS1, NPHP4, NPHS1, NPHS2, NPL, NPLOC4, NPM3, NPR1, NPR3, NPRL3, NPTX1,
NPTX2, NPW, NPY, NPY1R, NPY2R, NPY5R, NR1H2, NR1H3, NR1I2, NR2F1-AS1, NR2F2, NR3C1, NR3C2, NR4A1, NR4A3, NR5A1, NR5A2, NRAS, NRBP1, NRBP2, NRG1, NRGN, NRIP3-DT, NRM, NRN1,
NRN1L, NRP1, NRP2, NRSN1, NRXN1, NRXN1-DT, NRXN2, NSA2, NSD1, NSD2, NSD3, NSG1, NSL1, NSMAF, NSMCE2, NSMF, NSUN2, NSUN6, NT5C, NT5C3AP1, NT5C3B, NT5DC1, NT5DC2, NT5DC3, NT5E,
NT5M, NTAN1, NTAN1P2, NTF3, NTHL1, NTM, NTMT1, NTN1, NTNG1, NTRK2, NUB1, NUBP2, NUBPL, NUCB2, NUCLEOLIN, NUDC, NUDCD1, NUDCD2, NUDCD3, NUDT1, NUDT10, NUDT16, NUDT16-DT, NUDT17, NUDT18,
NUDT19P4, NUDT19P5, NUDT19P6, NUDT2, NUDT6, NUF2, NUMA1, NUMA1-AS1, NUMBL, NUP133, NUP153, NUP160, NUP210L, NUP42, NUP58, NUP85, NUP93, NUP93-DT, NUSAP1, NUTM2A-AS1, NWD2, NXPE3, NXPH1, NXPH3, NXPH4,
NXT1, NYAP1, OARD1, OAS3, OAZ1, OAZ2, OAZ3, OBI1-AS1, OBSCN, OBSL1, ODAD1, ODC1, ODF2, ODR4, OFD1P17, OGA, OGDHL, OGFOD2, OGFOD3, OGFR, OIP5, OLA1, OLA1P2, OLFM2, OLFM3,
OLFML2A, OMP, ONECUT2, OOEP, OPA1, OPA3, OPRL1, OPRM1, OPTN, OR2W1-AS1, OR7E14P, OR8J2, OR8K4P, ORC2, ORMDL3, OSBP2, OSBPL1A, OSBPL5, OSCP1, OSER1, OSER1-DT, OSGEP, OSGIN2, OSM, OSR2,
OST4, OSTF1, OSTM1, OTOF, OTP, OTUB1, OTUD7B, OTX1, OTX2-AS1, OVCH1, OVOL2, OVOL3, OXGR1, OXTR, P2RX2, P2RX4, P2RX5, P2RX5-TAX1BP3, P2RX6, P2RY2, P2RY6, P2RY8, P3H3, P3H4, P3R3URF,
P3R3URF-PIK3R3, P4HA3, P4HB, PAAF1, PABPC1, PABPC1L, PACRGL, PACS1, PACS2, PACSIN1, PACSIN2, PAEP, PAF1, PAFAH1B2, PAFAH1B3, PAH, PAIP1, PAIP2, PAK1, PAK3, PAK4, PAK5, PALLD, PALM, PALM2,
PALM2AKAP2, PALM3, PAM, PAM16, PAMR1, PAN3, PANK1, PANK1-AS1, PANK2, PANK3, PANK3P1, PANX1, PAOX, PAPLN, PAPOLB, PAQR3, PAQR9, PAQR9-AS1, PARD3B, PARD6G-AS1, PARK7, PARL, PARLP1, PARP10, PARP11,
PARP16, PARP6, PARP8, PARS2, PARVB, PARVG, PASK, PATJ, PATL1, PATL1-DT, PAWR, PAWRP1, PAX2, PAX5, PAX6, PAX7, PAX9, PAXBP1-AS1, PAXIP1, PAXIP1-DT, PBK, PBX1, PBX3, PBX4, PC,
PCBP2, PCBP3, PCBP4, PCCB, PCDH1, PCDH10, PCDH10-DT, PCDH17, PCDH7, PCDH9, PCDHA1, PCDHA11, PCDHA12, PCDHA13, PCDHA2, PCDHB1-AS1, PCDHB2, PCDHGA8, PCDHGB4, PCDHGC4, PCGF1, PCK2, PCNA, PCNP, PCNT,
PCNX1, PCNX2, PCNX3, PCNX4, PCNX4-DT, PCOLCE, PCOLCE-AS1, PCP4, PCSK1, PCSK1N, PCSK2, PCSK4, PCSK6, PCSK7, PCTP, PCYT1A, PCYT2, PDAP1, PDCD2, PDCD2L, PDCD2P1, PDCD6IPP2, PDCL2, PDCL3, PDE11A,
PDE1B, PDE1C, PDE2A, PDE2A-AS1, PDE3A, PDE4A, PDE4B, PDE4C, PDE4D, PDE4D-AS1, PDE5A, PDE6B, PDE6D, PDE7B-AS1, PDE8B, PDE9A, PDGFC, PDGFD, PDGFRA, PDGFRB, PDHA2, PDIA6, PDK2, PDK3, PDLIM5,
PDLIM7, PDPN, PDPR2P, PDRG1, PDSS1, PDSS2, PDXK, PDZD2, PDZD4, PDZD7, PDZD9, PDZK1IP1, PEAR1, PEBP4, PECR, PEDS1, PEDS1-UBE2V1, PEG10, PEG13, PELATON, PELI3, PELO-AS1, PELP1, PELP1-DT, PENK,
PER1, PER3, PERP, PEX11G, PEX14, PEX19, PEX2, PEX26, PEX3, PEX5L, PFKFB2, PFKFB3, PFKFB4, PFKL, PFKP, PFN1, PFN2, PGAM1P5, PGAM5, PGAP2, PGBD1, PGBD2, PGBD5, PGCKA1, PGF,
PGLYRP1, PGM1, PGM2, PGM3, PGM5P3-AS1, PGP, PGPEP1L, PGR, PGS1, PHACTR1, PHACTR2, PHACTR3, PHACTR3-AS1, PHAF1, PHAX, PHC2, PHETA1, PHETA2, PHF1, PHF10, PHF11, PHF12, PHF19, PHF20L1, PHF21A,
PHF23, PHF3, PHIP, PHKA1, PHLDA3, PHLDB1, PHLDB2, PHLDB3, PHLPP2, PHOSPHO2, PHOX2B-AS1, PHPT1, PHYHD1, PHYHIP, PHYKPL, PI16, PI4KA, PI4KB, PIAS2, PIAS3, PIBF1, PICK1, PID1, PIDD1, PIERCE2,
PIGG, PIGH, PIGL, PIGO, PIGO-AS1, PIGR, PIGT, PIH1D1, PIK3AP1, PIK3C2A, PIK3CA, PIK3CA-DT, PIK3CD, PIK3R1, PIK3R2, PIK3R3, PIK3R5, PIN1, PIN1P1, PINK1, PIP4P1, PIP4P2, PIP5K1B, PIP5K1C, PIP5KL1,
PITHD1, PITPNA, PITPNA-AS1, PITPNM1, PITPNM2, PITRM1, PITX1, PITX1-AS1, PITX2, PITX3, PIWIL1, PIWIL2, PIWIL4, PKD1, PKD2L2, PKDCC, PKHD1L1, PKIA, PKIG, PKM, PKMYT1, PKN1, PKP1, PKP3, PKP4,
PLA2G12A, PLA2G12B, PLA2G4B, PLA2G4F, PLA2G6, PLA2G7, PLA2R1, PLAA, PLAAT5, PLAC9, PLAC9P1, PLAG1, PLAG1P1, PLAGL2, PLAUR, PLBD1, PLBD1-AS1, PLCB2, PLCB4, PLCD1, PLCG1, PLCXD2, PLD2, PLD3, PLEC,
PLEK2, PLEKHA3, PLEKHA4, PLEKHA6, PLEKHA7, PLEKHA8, PLEKHA8P1, PLEKHF2, PLEKHG2, PLEKHG3, PLEKHG4B, PLEKHG5, PLEKHH1, PLEKHM1, PLEKHM1P1, PLEKHN1, PLEKHO1, PLGRKT, PLIN1, PLIN3, PLOD1, PLPP3, PLPP5, PLPPR2, PLS1

Factor: LARP7 (La ribonucleoprotein 7, transcriptional regulator)
